# Pericyte, Sciatic nerve

Organism: Mus musculus
Source: CellMarker 2.0
Tissue: Sciatic nerve
Condition: normal

Marker genes (5):
- Desmin: experiment (PMID 30503141)
- Acta2 (actin alpha 2, smooth muscle, aorta): experiment (PMID 30503141)
- Pdgfrb (platelet derived growth factor receptor, beta polypeptide): experiment (PMID 33263277)
- Rgs5 (regulator of G-protein signaling 5): experiment (PMID 30503141, 33263277)
- Mylk (myosin, light polypeptide kinase): experiment (PMID 30503141)

Cell Ontology: CL:0000669
Papers: Mesenchymal Precursor Cells in Adult Nerves Contribute to Mammalian Tissue Repair and Regeneration. Cell stem cell 2019 (PMID 30503141) | Analysis of the immune response to sciatic nerve injury identifies efferocytosis as a key mechanism of nerve debridement. eLife 2020 (PMID 33263277)
